GO term: phosphotransferase activity, phosphate group as acceptor
Species: Drosophila melanogaster
Database: Gene Ontology annotations
Description: Catalysis of the transfer of a phosphorus-containing group from one compound (donor) to a phosphate group (acceptor).
Identifier: GO:0016776
Parent terms: is a transferase activity, transferring phosphorus-containing groups
Child terms with annotated genes: inositol-1,3,4,5,6-pentakisphosphate kinase activity (1); inositol hexakisphosphate kinase activity (4); diphosphoinositol pentakisphosphate kinase activity (1); nucleoside diphosphate kinase activity (3); phosphomevalonate kinase activity (1); nucleoside triphosphate adenylate kinase activity (1); deoxynucleoside phosphate kinase activity, ATP as phosphate donor (2); nucleoside monophosphate kinase activity (10)
Aspect: molecular function
Evidence codes: IEA electronic annotation

Genes annotated directly (3):
- Ak2 (Adenylate kinase 2): enables, IEA
- Ak3 (Adenylate kinase 3): enables, IEA
- Cmpk (Cytidine/uridine monophosphate kinase 1): enables, IEA

Further genes annotated to more specific terms (16):
Ak1, Ak6, awd, CG11811, CG15543, CG5757, CG9541, dlg1, IP3K1, IP3K2, Ip6k, l(1)G0196, nmdyn-D6, nmdyn-D7, Pmvk, sdt
